Organism: Homo sapiens
Source: miEAA, miRPathDB Reactome mature

microRNAs (12):
- hsa-miR-100-5p
- hsa-miR-186-5p
- hsa-miR-324-5p
- hsa-miR-331-3p
- hsa-miR-378a-3p
- hsa-miR-488-3p
- hsa-miR-493-3p
- hsa-miR-615-3p
- hsa-miR-651-3p
- hsa-miR-653-5p
- hsa-miR-92a-3p
- hsa-miR-99a-5p

microRNA set: Negative regulation of NOTCH4 signaling
